Organism: Mus musculus
Source: miEAA, miRPathDB GO Biological process mature

microRNAs (3):
- mmu-miR-369-3p
- mmu-miR-374b-5p
- mmu-miR-874-3p

microRNA set: targeting of mRNA for destruction involved in RNA interference
